# intracellular monoatomic ion homeostasis

Organism: Drosophila melanogaster
Source: Gene Ontology annotations
Aspect: biological process
Evidence codes: IEP expression pattern; ISS sequence or structural similarity

A homeostatic process involved in the maintenance of a steady state level of monoatomic ions within a cell. Monatomic ions (also called simple ions) are ions consisting of exactly one atom.

Genes annotated directly (2):
- Nhe2 (Na[+]/H[+] hydrogen exchanger 2): involved in, IEP PMID:18628302
- uex (unextended): involved in, ISS

Further genes annotated to more specific terms (135):
Vha16-2, Catsup, VhaAC39-1, Ndae1, Cln3, Vha100-2, BI-1, AGBE, Dop1R1, trpl, up, CG11975, VhaAC45, Mco4, CG14743, Fer3HCH, VGlut, ZnT49B, Seipin, scaf6, CG8399, fh, Pdzd8, wash, CG42638,
Zip99C, CG11367, CG10470, CG33672, Nckx30C, Irp-1B, Ctr1A, Vha100-4, RyR, CG17593, CG33310, CG1090, Ae2, CG13077, Nhe1, Slc45-1, MME1, CG16935, Rbcn-3B, ClC-c, CG5348, MCU, Fer1HCH, CG13223, Vha16-1,
Vha36-1, VhaSFD, Zip71B, MICU1, Trpm, THADA, Stim, nrv3, ZnT77C, CG33932, Vha68-1, CG1840, nrv2, ABCB7, lovit, Cpn, CG12061, CG14671, Vha36-2, Wdr24, VhaAC45RP, CG14744, anne, SERCA, Calx,
GPHR, VhaAC39-2, Vha55, trp, ZnT63C, CG13078, SPoCk, Mvl, MICU3, Vha100-5, ZnT35C, CG6230, emei, CG4704, PMCA, Grx3, Ctr1B, Irp-1A, Dop1R2, Vha16-3, ATP7, Rbcn-3A, ZnT86D, Oamb, sesB,
DAT, Zip42C.1, Cisd2, CG9592, CG5250, Vha100-1, CG5421, CG42542, zyd, CG17167, CG12376, SelG, Scox, Vha16-4, Itpr, Trpgamma, Fer2LCH, JYalpha, Vha68-2, EMRE, Snapin, ZnT33D, CG11703, Atpalpha, nrv1,
Vha100-3, Asph, Vha16-5, CG5157, Vha36-3, IscU, Trpml, Nhe3, Syx5, foi

Identifier: GO:0006873
Synonyms: cellular monoatomic ion homeostasis
Parent terms: is a monoatomic ion homeostasis; is a intracellular chemical homeostasis
Child terms with annotated genes: intracellular monoatomic cation homeostasis (136)
